Organism: Sus scrofa
Source: Gene Ontology annotations
Aspect: molecular function
Evidence codes: IBA biological aspect of ancestor; IEA electronic annotation

Genes annotated directly (1):
- ATG10 (autophagy related 10): enables, IBA; IEA

GO term: Atg12 conjugating enzyme activity
Isoenergetic transfer of Atg12 from one protein to another via the reaction X-Atg12 + Y = Y-Atg12 + X, where both the X-Atg12 and Y-Atg12 linkages are thioester bonds between the C-terminal amino acid of Atg12 and a sulfhydryl side group of a cysteine residue.
Identifier: GO:0061651
Parent terms: is a Atg12 transferase activity; is a ubiquitin-like protein conjugating enzyme activity
